positive regulation of receptor catabolic process (GO:2000646)
Mus musculus, miEAA, GO Annotations indirect mature

microRNAs (3):
mmu-miR-3087-3p, mmu-miR-3470b, mmu-miR-122-5p
